Transcription factor: ZNF454 (zinc finger protein 454)
Species: Homo sapiens
Database: TFLink, small- and large-scale evidence

Targets (12):
- ANO8 (anoctamin 8)
- DSTYK (dual serine/threonine and tyrosine protein kinase)
- GSTCD (glutathione S-transferase C-terminal domain containing)
- GTPBP3 (GTP binding protein 3, mitochondrial)
- ING4 (inhibitor of growth family member 4)
- INTS12 (integrator complex subunit 12)
- KLHDC9 (kelch domain containing 9)
- MAP3K10 (mitogen-activated protein kinase kinase kinase 10)
- MT-ND6 (mitochondrially encoded NADH dehydrogenase 6)
- POLD1 (DNA polymerase delta 1, catalytic subunit)
- RBBP5 (RB binding protein 5, histone lysine methyltransferase complex subunit)
- RPL37 (ribosomal protein L37)
